L-pipecolate oxidase activity
Dictyostelium discoideum, Gene Ontology annotations

Catalysis of the reaction: L-pipecolate + O2 = 2,3,4,5-tetrahydropyridine-2-carboxylate + H2O2 + H+. Delta1-piperideine-6-carboxylate is also known as 2,3,4,5-tetrahydropyridine-2-carboxylate.

Identifier: GO:0050031
Parent terms: is a oxidoreductase activity, acting on the CH-NH group of donors, oxygen as acceptor
Aspect: molecular function
Evidence codes: IEA electronic annotation

Genes annotated directly (1):
- DDB_G0291301 (amine oxidase): enables, IEA
